Relations of Homo sapiens NUDT9 in curated interaction databases, through Pathway Commons

NUDT9 interacts with APBA1 (BioGRID) [PMID 33961781]; APP (BioGRID) [PMID 21832049]; APRT (BioGRID) [PMID 35831314]; CALM1 (BioGRID) [PMID 33961781]; CALM2 (BioGRID) [PMID 33961781]; CALM3 (BioGRID) [PMID 33961781]; CCDC32 (BioGRID) [PMID 33961781]; CPOX (BioGRID) [PMID 31536960]; DPP6 (BioGRID) [PMID 33961781]; DUT (BioGRID) [PMID 26344197]; EPHA2 (IntAct/BioGRID) [PMID 21988832]; FAHD1 (BioGRID) [PMID 33961781]; FBXO6 (IntAct/BioGRID) [PMID 26186194, 28514442, 33961781]; FDX1 (BioGRID) [PMID 31536960]; GCSH (BioGRID) [PMID 31536960]; GET3 (IntAct/BioGRID) [PMID 28514442, 33961781]; GLOD4 (HPRD) [PMID 12897971]; GSTO1 (BioGRID) [PMID 26344197, 31536960]; HARS2 (BioGRID) [PMID 33961781]; IMPA1 (BioGRID) [PMID 26344197]; IMPA2 (BioGRID) [PMID 26344197]; IRF2BP2 (BioGRID) [PMID 35831314]; LCN9 (BioGRID) [PMID 33961781]; LMF1 (BioGRID) [PMID 33961781]; MAGEB10 (BioGRID) [PMID 33961781].
NUDT9 interacts with MAN2A1 (BioGRID) [PMID 26344197]; MDM2 (IntAct) [PMID 20195357]; NIT1 (BioGRID) [PMID 26344197]; PBX3 (IntAct/BioGRID) [PMID 32296183]; PGM3 (BioGRID) [PMID 35831314]; PHGDH (BioGRID) [PMID 26344197]; PHPT1 (BioGRID) [PMID 26344197]; RHEB (BioGRID) [PMID 35831314]; RIGI (BioGRID) [PMID 32513696]; SLC2A2 (BioGRID) [PMID 33961781]; SLC39A7 (BioGRID) [PMID 33961781]; TRIM11 (IntAct/BioGRID) [PMID 28514442, 33961781]; TRIM67 (BioGRID) [PMID 36215168]; TRUB1 (BioGRID) [PMID 33961781]; UGDH (BioGRID) [PMID 35831314]; WDR5B (IntAct/BioGRID) [PMID 28514442, 33961781].